GO term: glucagon receptor activity
Species: Bos taurus
Database: Gene Ontology annotations
Description: Combining with glucagon and transmitting the signal across the membrane by activating an associated G-protein; promotes the exchange of GDP for GTP on the alpha subunit of a heterotrimeric G-protein complex.
Identifier: GO:0004967
Parent terms: is a G protein-coupled peptide receptor activity
Aspect: molecular function
Evidence codes: IBA biological aspect of ancestor; IEA electronic annotation

Genes annotated directly (3):
- GCGR (glucagon receptor): enables, IEA; IBA
- GLP1R (glucagon like peptide 1 receptor): enables, IEA
- GLP2R (glucagon like peptide 2 receptor): enables, IBA
